# oculocutaneous albinism type VII

Organism: Homo sapiens
Source: Rat Genome Database disease ontology annotations
Evidence codes: IAGP association of genotype and phenotype

An oculocutaneous albinism that has material basis in an autosomal recessive mutation of C10orf11 on chromosome 10q22.2-q22.3.

Genes annotated directly (2):
- LRMDA (leucine rich melanocyte differentiation associated): IAGP from OMIM; IAGP from ClinVar PMID:23395477; IAGP from ClinVar PMID:25741868; 2 more
- WDR45 (WD repeat domain 45): IAGP from ClinVar PMID:23176820; IAGP from ClinVar PMID:25363768; IAGP from ClinVar PMID:25741868

Identifier: DOID:0070100
Synonyms: OCA7; oculocutaneous albinism type 7
Parent terms: is a Nonsyndromic Oculocutaneous Albinism
